NFIC (nuclear factor I C)
Homo sapiens, ChEA3 tissue library, lymphatic

Content: genes co-expressed with the factor in samples of this tissue

Co-expressed genes (300):
STEAP3, PDE1C, CRMP1, SSC4D, RAP1GAP, NGEF, GTF2IRD1, ONECUT2, STXBP1, FOXA2, USH1C, CA9, ETFB, RHBDL1, HCN3, TMEM238, PRKACA, CMBL, LONP1, MST1L, TACC2, SYT13, AC234582.1, AC000095.9, SHC2,
FAM20C, BRINP1, GABRD, NRBP2, CDC42EP1, TMEM240, ANKRD9, DRGX, RTL8C, APLP1, BAIAP2L2, PHYHIPL, CLBA1, PXDC1, RTKN, NOL3, PGBD5, RIMBP2, LTBR, NALF2, AGAP3, GPT2, DOK4, TCEA3, PPP1R13L,
KCNU1, OAT, LHX9, CEP170B, FSTL4, NME4, AGFG2, GRB14, RP11-1166P10.1, ALLC, NME5, CACNA2D1, SPTBN4, ENHO, RAB26, NOTUM, ANGPTL4, UPP2, MGST1, BCO1, TGFBR3L, PCDHGC3, KAAG1, SHTN1, PLEKHA6,
RASD2, RAB3C, SLC8A2, SRRM3, ZNF503, ENAH, ALDH7A1, YIPF2, AGPAT2, SLC7A2, ARSL, MYH14, PEPD, MUC13, SEZ6L2, PAEP, SYT8, C6, ATP2B2, NHERF2, ZDHHC11, MLXIPL, IRF2BP1, LYPD1, SULT4A1,
MMP15, SDCBP2, CYP4F12, PCDHB10, CAMSAP3, UNC13A, PCDHB12, ARHGEF10L, CTB-96E2.2, DPP10, FNDC4, FGD1, CTXN1, ACAN, TMEM253, SNORC, PCDHB18P, GCKR, ZNF263, SDC2, HMGN2P3, IGFBPL1, CHRD, ACSS3, CEBPB,
PNKD, RCOR2, DAPK3, MGLL, PCLO, CUX2, MTND4P19, PKIB, SHC3, NFIX, CACNA1H, SMOC1, SALL1, F10, FP325317.1, KRT18P20, LONRF2, INHA, SEMA3E, CREB3L1, COPRS, KDELR2, ASPHD1, TMEM184A, MYOZ2,
HEBP1, ELOVL2, HGD, CPS1, RIDA, SHROOM1, SLC25A23, DCDC2, GREM2, IQCE, ABCC2, TRIM8, AQP10, GRID1, RASD1, KHDRBS3, TTL, ECHDC2, TEAD4, BDKRB1, PSG1, SYT12, FBXL21P, ADAMTS10, ABCB6,
PCK1, NHLH1, ITIH4, MSI1, IRX2, RAC1P4, RP11-959F10.6, KCND2, HNRNPH1P3, ADSS1, FCN2, SRRM5, CRHR2, CHST9, PLPPR4, PIERCE1, LCAT, SPR, HPN, C18orf63, DNAJB3P, CYP2C18, AC004022.8, KIFC3, ZNF536,
RP1-203P18.1, ASL, ODAD2, HTR1F, MTND5P8, PTMS, PAICSP4, AL356806.3, RP11-666O2.4, AC009948.7, CSRNP3, RP1-4G17.5, RP11-713C19.2, PAK4, CELF3, AKR1C2, ACTL6B, DNER, AP000361.2, CCER2, STK32A, PRDX1P1, RP13-492C18.2, RP11-551G24.3, AL357140.1,
OR10J6P, WNT9A, OR4D9, MST1, SPATA46, RP11-656G20.1, OR7C1, SLC47A2, SOX1, LUZP4, DECR2, RP4-614C10.1, VTI1BP4, ZNF214, REEP6, ADAM24P, RP11-447H19.2, RP11-321E2.7, C2orf69P3, SAGE2P, AK4P6, PPP1R16A, REXO1L6P, SOD2P1, POU4F2,
FAM166AP2, SEMA6C, ACSM2B, VN1R69P, CUL4AP1, GRXCR1, AC104131.1, YPEL5P3, RP11-272P10.3, ESRRG, OR4C13, AKIRIN1P1, ATOH1, RP11-321E2.8, MAPT, UNCX, RP11-321E2.9, ZNF859P, CRIPTOP2, DYNLL1P1, AC136352.2, RP11-301G23.1, CDK5R2, RPS3AP39, UBE2V1P11,
AC092568.1, ADGRA1, YWHAEP5, NEUROD4, RP3-481A17.1, RP11-311D14.1, IGFBP4, KCTD9P3, MTND1P35, PCDHB3, RP6-159A1.2, XPOTP1, SHC1P1, CTC-575C13.4, USH2A, OBSL1, SALL3, ZNF676, SCARB1, MOGAT1, ADAM11, CHCHD2P6, MTCO1P21, OSBPL9P2, ZNF703
